# cellular response to cytochalasin B (GO:0072749)

Organism: Mus musculus
Source: miEAA, GO Annotations indirect mature

microRNAs (1):
mmu-miR-34a-5p
